# ZNF467 (zinc finger protein 467)

Organism: Homo sapiens
Source: ChEA3 tissue library, osteoblast
Content: genes co-expressed with the factor in samples of this tissue

Co-expressed genes (300):
PCDHA11, PCDHA2, PCDHGB6, SETP3, RGPD2, CDC42EP5, SPARCL1, B4GALNT4, KCNH8, SPON2, OPN3, PCDHA12, CTD-2313J17.3, PCDHAC1, MIR1915HG, COL9A2, BMS1P10, MMP23B, RP11-350D17.3, PCDHAC2, PKIB, ZFP57, HTR2B, PCDHB2, RGPD1,
TSC22D3, RP11-17M15.2, HIF3A, IGFBP2, SERPINA3, PAPLN, IP6K3, RASL10B, HMGN2P15, FBXO2, PDZD2, COL9A3, FKBP5, SLC16A12, COL4A5, SLC7A10, GLT8D2, PCDHA7, DSC3, FBP2, TM6SF1, GPR63, FIBIN, RP11-114H24.4, KRT18P14,
LHX8, FAR2P2, PCDHA14, PRDM11, CYTL1, CTB-50E14.5, RNASEH1P2, SSPOP, OBSCN-AS1, DCHS2, KLF5, TGFBR3L, SINHCAFP1, MIOX, PDGFRL, F2RL2, CMTM8, SLC18A3, SPEM2, PKP2, RP4-612C19.1, RNASEH1P1, PNMT, BMS1P13, TRIL,
SLC13A1, SLCO6A1, EVA1B, KLF2P1, LRRC24, FZD2, C1orf87, DOC2GP, TLR9, FBN2, MMP23A, H3C9P, SPINK5, CLSTN2, SLC6A10P, ESX1, BRSK2, STK10, HS3ST4, MCRIP2P1, FAR2P1, ZNF497, CICP3, BMS1P8, DDX11L16,
RP11-12M9.3, COL18A1, SDK1, ISYNA1, RP11-460N11.2, FABP4, OR7E1P, RPL23AP73, TMEM63C, AC136616.1, FCGBP, GYG1P2, AC133551.1, LCN9, SPEG, ANGPT1, TP53TG3F, ATP2B3, CHAT, CTC-490E21.12, FTLP17, HRH1, SHC2, CH507-254M2.5, YPEL2,
OCA2, PLD3, ZFP42, SLC30A8, AMN, PNMA8B, PGBD4P8, ZNF358, RNASEK-C17orf49, MKNK2, F2R, DUSP22, NEBL, PCDHA5, DNM1P31, SH2D3C, RPL7AP31, MTUS1, ITM2C, TP53TG3B, IMMP1LP3, CALCR, PGGHG, CDKN1C, CTD-2544L4.1,
GOLPH3, FAM89A, ARMC12, PTX3, CBY3, TBX1, GOLGA8K, HAND2, DSC2, CDH20, BNIP3P4, RP11-740C1.2, TMEM238, JUND, AC068044.1, ZNF579, POTEF, COL8A1, PPP1R3A, SUCNR1, FBLL1, CACNA1B, RP11-550F7.1, TIMP4, IL31RA,
MDFI, NR2F6, RP11-691N7.6, C11orf71, NPW, CLEC14A, DMD, RP11-101E3.5, RP11-290H9.2, TP53TG3, CCL3P1, RBM46, RP11-460E7.8, BFSP1, RP11-578F21.10, INHBE, RP11-475C16.1, H2BC27P, IGF2BP2, TACSTD2, LAMP3, ABCB1, C15orf61, NR2F1, RP11-307E17.9,
CHURC1, TNFRSF6B, CTD-3092A11.3, ADA2, MYPOP, CPM, COL4A6, MARK4, OR13D3P, CTD-2015B23.2, SYT8, PURG, FMO1, GOLGA8S, RP11-329A14.1, FOXN3, NKX6-2, OC90, FNBP1L, IGFBP7, EDN2, GRM4, TMEM204, CACFD1, NSMF,
B3GNT5, MAMDC2, AC009133.22, C2CD4C, POGLUT2, KLF2P4, TSPAN5, AC226119.4, BCRP1, RP11-588L15.1, IL3RA, TLE6, GRIN3B, CILP2, ACHE, VN2R10P, FMO2, AC234582.2, RPL26P19, EXTL2P1, RP11-430A19.2, YRDCP1, TMEM196, CYP4F27P, RP11-535I24.2,
CIDEC, RP3-497J21.1, ACKR1, ROR2, NCBP2L, SSTR5, RASSF4, PLK5, HMGB1P4, EFCAB9, SLC22A17, CADM3, CYP4F62P, ABCC6P2, FAR2P4, ANGPTL7, CTD-3092A11.1, PCDHGA3, AC255361.1, MMRN1, RARRES2P2, ALDH1A2, AP000304.12, CBY2, TLR4,
CHST2, FP325317.1, LRIT2, CRACDL, OR10AB1P, RP11-18M17.1, RP1-139D8.6, ARHGAP26, RP11-63E16.1, RAD51AP2, AL031664.1, STAG3L1, XXCOS-LUCA11.5, C19orf18, SMARCE1P6, VSNL1, SCARA5, DDX11L5, CASP5, TTYH3, OR7E87P, NAALAD2, MMP7, CHRDL2, PGLS
